Gene list: Trisomy 2 mosaicism
Species: Homo sapiens
Database: Enrichr library Rare Diseases AutoRIF ARCHS4 Predictions
Set type: genes associated with a disease
Resource: https://amp.pharm.mssm.edu/geneshot/

Genes (200):
ACIN1, ACVR1B, ADAM22, ADGRL1, AFDN, AFF4, AKAP11, ANK2, APP, ARHGAP21, ARHGAP35, ARHGEF11, ARPP19, ATN1, ATP8A1, ATP9A, ATRN, ATXN7L3, B3GAT1, BIRC6, BLTP1, CACNG7, CAMSAP2, CANX, CCAR2,
CDC42BPB, CELSR2, CHD4, CKAP5, CLASP1, CLIP2, CLTC, CNOT1, CUL3, DCLK1, DDI2, DDX17, DDX42, DDX6, DENND5A, DIDO1, DIP2B, DLG4, DMXL1, DPYSL3, DST, DYNC1H1, DYNC1LI2, DYNLL2, EIF3A,
EIF4G3, EP300, EP400, FAM131B, FAM168A, FAM168B, FBXL19, FMNL2, FUBP3, G3BP2, GABBR1, GALNT17, GLDC, GLYR1, GNB1, GPR107, GPRC5B, GRIK5, GSK3B, GTF2I, GTF2IP4, GTF3C1, HCFC1, HECTD1, HECTD4,
HERC1, HERC2, HIPK2, HNRNPA2B1, HNRNPA3, HNRNPU, HSD17B4, HTT, HUWE1, ICE1, ILF3, IPO7, KDM3B, KDM5C, KIF1A, KIF1B, LARP1, LIFR, LMNB1, LMTK2, LRIG1, MACF1, MAP4K4, MCM3AP, MDN1,
MED13, MEGF8, MEX3C, MPRIP, MTCL2, MTOR, MTSS2, MYCBP2, MYH10, NCKAP1, NEO1, NFE2L1, NOP9, NR2C2, NSD1, NUFIP2, NUMA1, OGA, OSBP, PAFAH1B1, PANK3, PDZD4, PLCG1, PLEKHA8, POGZ,
POLR2A, PPM1B, PPP3R1, PPP4R3A, PRPF8, PRR12, PRRC2A, PRRC2B, PTPN11, PTPRS, QKI, RABGAP1, RALGAPB, RANBP2, RAPGEF2, RCOR2, RERE, RNF169, SCRN1, SECISBP2L, SFPQ, SMAD4, SMARCC2, SMG1, SORT1,
SPAG9, SPTAN1, SPTBN1, SPTBN2, SRCAP, SREBF2, SRRM2, STRN, SUPT6H, SYNGAP1, TAOK1, TCF20, TJP1, TM9SF3, TMEFF1, TNIK, TNKS2, TNPO2, TOP2B, TRAPPC10, TRIO, TRIP12, TRRAP, UBE2H, UBP1,
UBR4, UBR5, UBTF, USP12, USP22, USP24, USP7, VANGL2, VAV2, VPS13D, WASF3, WDFY3, WDR82, WNK1, XPO1, YLPM1, YWHAG, ZC3H7B, ZCCHC14, ZFYVE26, ZFYVE9, ZMIZ1, ZNF592, ZNF609, ZNF664
